Organism: Homo sapiens
Source: ChEA3 tissue library, urinary
Content: genes co-expressed with the factor in samples of this tissue

Co-expressed genes (300):
C2CD2 TIAM1 MAPK6P3 RP11-139E19.2 ABCG1 AL354822.1 IFNAR2 DIP2A IL10RB DOP1B FAM3B KIAA0825 RP11-391L3.5 MX2 SLC37A1 PRDM15 URB1 ZNF701 RP11-157K17.5 WDR4 TRPM2 BRWD1 PDXK B3GALT5 TRAPPC10
HLCS DYRK1A SYNJ1 BTF3P12 HEMK2 MAP3K7CL CFL1P1 MORC3 ETS2 SNX19P3 RPL3P6 UBASH3A IFNGR2 LTN1 CLIC6 DSTNP1 GRIK1 SAMSN1 BACH1 MEMO1 USP25 RBMX2P1 DSCR8 SETD4 IGSF5
LCA5L AP000295.9 ADGB GAPDHP16 POLR2CP1 DSCAM C21orf140 KCNE1 EVA1C ITGB2 HSF2BP VPS26C TMPRSS3 PKNOX1 SON ETV6 ITSN1 RBPMSLP KRTAP27-1 RP11-252I14.2 SSR4P1 CH507-9B2.1 USP16 CLDN14 C21orf91
PIGP RPL12P9 AF165138.7 KCNE2 RIMKLBP1 SNRPGP4 LOC102723475 DNAJC28 TIMM9P2 PCNT RSPH1 SOD1P3 PCBP3 LLPHP2 RPSAP64 METTL21AP1 GAPDHP14 EPCIP AP000322.53 CH507-396I9.3 KRTAP13-6P RWDD2B LRRC3 JAM2 GAPDHP42
SRSF9P1 FDX1P2 SCAF4 CH507-9B2.5 UMODL1 MSANTD2 SLC5A3 RP11-432N13.2 IFNAR1 KRTAP26-1 TMEM50B MCM3AP SMIM11 CH507-9B2.9 TCP10L H2AZP3 ADARB1 EXOSC3P1 AAK1 SIM2 S100B HMGN1P2 ATP5MFP1 H2AZP4 NCAM2
AP000275.65 AP001506.1 RPL18AP2 RPS26P4 EXOSC3 NDE1P2 RP11-382J24.2 ANKRD34C RP11-454L9.2 SLC25A15P5 USF1P1 RP11-305O4.2 RNGTTP1 MTCYBP21 CBR3 RP11-562A8.1 AF121897.4 TET2 RIPPLY3 RBM11 NCSTNP1 AP000275.64 NRIP1 CCT8P1 TTC3
OLIG1 MRPL51P2 BTG3 ZBTB21 RP11-438N5.2 SH3BGR BP-21201H5.1 YBEY AC004022.8 HMGN1P36 AIRE RP11-63A23.2 H2AZP1 RPS5P3 RP11-2H8.3 RPS20P31 RPS5P2 PRMT2 FBXW11P1 RPS9P1 AP000563.2 PCBP2P1 TTC3P1 RPL3P1 BTF3P6
SMIM11B BACE2 TMPRSS2 BP-2171C21.6 TEKT4P2 SGPL1 CHODL TEKT4 SPATA20P1 BNIP3P37 DPRXP5 ICOSLG RP11-718M20.5 SPATA31G1 PODNL1 POFUT2 SNX19 PSMD4P1 MTND5P1 SMAD3 RIMKLBP2 VDAC2P1 HUNK DNMT3L BTF3L4P1
KRTAP20-1 KRTAP19-8 RP11-274B21.1 KRTAP22-2 RP11-484L7.2 USP31 NLK CTD-2542C24.2 AL356585.1 AL356585.2 AHR ELK4 SNRPGP13 TMEM97P1 NCOA3 CDK4P1 RPS20P1 TTC34 CEMIP2 AP001425.14 RPL34P3 AC010240.2 DGKA POTEB3 RP11-188C12.2
EIF4A1P8 TPTE ERG BX072566.1 APOL6 SNTN TMEM229B ZNF299P SLC6A6P1 HLA-DPB2 REL MYL6P1 THUMPD1P1 RP11-51E20.1 MTND6P21 CLEC19A DOCK5 TCP10L2 AC019181.3 RP11-99A14.1 AGPAT3 TUBA3C RNF6P1 KRTAP20-4 CXADR
KRTAP6-3 KRTAP6-1 TUBAP1 ITPRIPL2 FGD2 SNRPGP18 CH507-9B2.4 KMT2C TCP10L3 NEK4P1 GCSAML MKNK1 PRM1 KRTAP25-1 PDE9A SLC19A1 LHFPL5 AL662852.1 AL929561.1 BX248413.1 CR388407.1 CR547123.1 CR933783.1 MX1 KRTAP20-3
KRTAP19-6 FBXW11 RPL23P2 DAPP1 DONSON ERLEC1P1 KRTAP11-1 RP11-17E4.1 OSBPL2 TRAK1 RPL37P4 PCP4 UBQLN3 KRTAP20-2 KRTAP24-1 ELF4 RP11-56B16.1 TMEM63A FNDC3B H2BC1 HERPUD2 FRYL RPS26P5 RALGAPB TMEM154

Transcription factor: RUNX1 (RUNX family transcription factor 1)
